Organism: Mus musculus
Source: MSigDB 2026.2.Mm, GO biological process

Members (5):
Rbx1 Marchf7 Lrrk2 Sash1 Mta1

Set: GOBP_REGULATION_OF_PROTEIN_AUTOUBIQUITINATION
regulation of protein autoubiquitination
Exact source: GO:1902498
